FIP1L1 (factor interacting with PAPOLA and CPSF1) (part 2 of 2)
Homo sapiens, TFLink, small- and large-scale evidence

Targets, continued:
MYDGF MYG1 MYH10 MYH9 MYL11 MYL12A MYL5 MYL6 MYL6B MYNN MYO10 MYO18A MYO19 MYO1C MYO1D MYO1F MYO7A MYO9A MYO9B MYRF MYSM1 MZT1 MZT2A MZT2B N4BP1
N4BP2 N4BP2L1 N4BP3 NAA16 NAA30 NAA35 NAA38 NAA40 NAA50 NAA60 NAAA NAALAD2 NAALADL2 NABP1 NABP2 NACA NACA2 NADK NADK2 NADSYN1 NAE1 NAGA NAGK NAGLU NAGS
NAIF1 NALF1 NAMPT NANS NAP1L1 NAPEPLD NAPG NARF NASP NAT10 NAT8 NAT9 NAV2 NAXE NBAS NBEAL1 NBEAL2 NBL1 NBN NBPF1 NBPF11 NBPF15 NBPF26 NBPF3 NBR1
NCAM1 NCAM2 NCAPG2 NCAPH NCAPH2 NCBP1 NCBP2 NCBP2AS2 NCBP3 NCDN NCEH1 NCKAP1 NCKAP5L NCKIPSD NCMAP NCOA1 NCOA4 NCOA5 NCOR1 NCOR2 NCR1 NCR3LG1 NCS1 NDC1 NDC80
NDE1 NDEL1 NDFIP2 NDRG1 NDRG2 NDRG4 NDST2 NDUFA10 NDUFA11 NDUFA12 NDUFA2 NDUFA5 NDUFA6 NDUFA8 NDUFA9 NDUFAB1 NDUFAF1 NDUFAF3 NDUFAF4 NDUFAF5 NDUFAF6 NDUFAF7 NDUFAF8 NDUFB1 NDUFB10
NDUFB11 NDUFB7 NDUFB9 NDUFC1 NDUFC2 NDUFC2-KCTD14 NDUFS1 NDUFS2 NDUFS3 NDUFS5 NDUFS6 NDUFS7 NDUFS8 NDUFV1 NDUFV2 NDUFV3 NECAB2 NECAB3 NECAP2 NECTIN2 NEDD1 NEDD4 NEDD4L NEDD9 NEIL1
NEIL2 NEIL3 NEK1 NEK10 NEK3 NEK4 NEK5 NEK7 NEK8 NEK9 NELFA NELFB NELFE NEMP2 NEO1 NET1 NETO2 NEU1 NEU3 NEU4 NEURL2 NEURL3 NEURL4 NEXN NF1
NF2 NFAT5 NFATC1 NFATC2IP NFATC3 NFE2 NFE2L1 NFE2L2 NFIA NFIB NFIC NFIL3 NFIX NFKB2 NFKBIA NFKBID NFKBIL1 NFRKB NFS1 NFU1 NFX1 NFYA NFYB NFYC NGEF
NGFR NGLY1 NGRN NHEJ1 NHERF1 NHERF2 NHLRC1 NHLRC3 NHSL1 NHSL3 NIBAN2 NICN1 NICOL1 NID1 NIN NINL NIP7 NIPA1 NIPA2 NIPAL3 NIPBL NIPSNAP1 NIPSNAP2 NIPSNAP3B NKAIN1
NKAIN4 NKAP NKAPD1 NKD1 NKIRAS1 NKIRAS2 NKPD1 NKRF NKTR NKX2-5 NKX3-2 NLE1 NLGN1 NLGN2 NLRC4 NLRP14 NLRX1 NMB NMD3 NME1 NME2 NME4 NME6 NME9 NMNAT1
NMNAT3 NMRAL1 NMRK1 NMRK2 NMT2 NNT NOB1 NOC2L NOC3L NOC4L NOCT NOD1 NOD2 NODAL NOG NOL10 NOL11 NOL12 NOL3 NOL4 NOL4L NOL7 NOL9 NONO NOP14
NOP16 NOP2 NOP53 NOP56 NOP58 NOP9 NOPCHAP1 NOS3 NOSIP NOTUM NOXA1 NOXO1 NPAS1 NPAS4 NPAT NPB NPC1 NPDC1 NPEPL1 NPHP1 NPHP3 NPHP4 NPHS1 NPL NPLOC4
NPM1 NPPB NPR2 NPRL2 NPRL3 NPTN NPTX1 NPW NQO1 NQO2 NR1D1 NR1D2 NR1H2 NR1H3 NR2C1 NR2E1 NR2F1 NR2F2 NR2F6 NR3C1 NR4A1 NR4A2 NR5A1 NR6A1 NRAS
NRDC NRDE2 NREP NRF1 NRIP1 NRL NRN1 NRN1L NRP1 NRP2 NRSN2 NRXN2 NSA2 NSD2 NSD3 NSFL1C NSL1 NSMCE2 NSMCE3 NSMCE4A NSMF NSRP1 NSUN2 NSUN4 NSUN5
NSUN6 NT5C2 NT5C3A NT5DC2 NTAN1 NTAQ1 NTHL1 NTMT1 NTNG1 NTNG2 NTPCR NTRK1 NUAK2 NUB1 NUBP1 NUBPL NUCB2 NUCLEOLIN NUDC NUDCD2 NUDCD3 NUDT1 NUDT16 NUDT16L1 NUDT17
NUDT18 NUDT22 NUDT3 NUDT4 NUDT4B NUDT5 NUDT7 NUDT8 NUDT9 NUF2 NUFIP2 NUMA1 NUMB NUMBL NUP133 NUP153 NUP160 NUP188 NUP205 NUP210 NUP214 NUP42 NUP43 NUP50 NUP54
NUP58 NUP62 NUP85 NUP88 NUS1 NUSAP1 NUTF2 NXF1 NXN NXPE3 NXPH1 NXT2 NYAP1 OAF OARD1 OAT OAZ1 OAZ3 OBSCN OBSCN-AS1 OBSL1 OCEL1 OCIAD1 OCRL ODAD1
ODAD2 ODAD3 ODAD4 ODC1 ODF2 ODR4 OFD1 OGFOD2 OGFOD3 OGFR OGT OIP5 OLA1 OLFM2 OLFML2B OMA1 OPA1 OPA3 OPLAH OPTN ORAI3 ORC1 ORC2 ORC3 ORC4
ORC5 ORC6 ORM1 ORMDL1 ORMDL3 OS9 OSBP2 OSBPL10 OSBPL11 OSBPL3 OSBPL7 OSBPL8 OSBPL9 OSER1 OSGEPL1 OSGIN1 OSMR OSR1 OSR2 OSTF1 OSTM1 OTOA OTUB1 OTUD3 OTUD6B
OTUD7B OTULIN OTX1 OXCT1 OXLD1 OXNAD1 OXSM OXSR1 P2RX2 P3H1 P4HA1 P4HB PAAF1 PAAT PABIR2 PABPC1 PABPC4 PABPN1 PACC1 PACRG PACS2 PACSIN2 PACSIN3 PAF1 PAFAH1B2
PAFAH2 PAICS PAIP1 PAIP2 PAK1 PAK1IP1 PAK2 PAK4 PALB2 PALLD PALM2AKAP2 PALM3 PALS1 PALS2 PAM PAN3 PANK1 PANK2 PANK3 PANK4 PANX1 PAOX PAPOLG PAPSS1 PAQR4
PAQR8 PAQR9 PARK7 PARL PARN PARP1 PARP12 PARP14 PARP3 PARP9 PASK PATL2 PATZ1 PAWR PAX6 PAX9 PAXBP1 PAXIP1 PAXX PBK PBRM1 PBX2 PBX3 PBX4 PC
PCBD2 PCBP1 PCBP2 PCBP4 PCCA PCCB PCDH9 PCED1A PCF11 PCGF1 PCGF2 PCGF3 PCGF5 PCID2 PCIF1 PCK2 PCLAF PCM1 PCMTD2 PCNA PCNP PCOLCE PCOLCE2 PCSK6 PCSK7
PCTP PCYOX1 PCYT1A PDAP1 PDCD10 PDCD2 PDCD2L PDCD4 PDCD6 PDCD6IP PDCL2 PDCL3 PDE11A PDE2A PDE4A PDE5A PDE6D PDE8A PDF PDGFA PDGFC PDGFRB PDHA1 PDHB PDHX
PDIA3 PDIA4 PDIA5 PDIK1L PDK1 PDK2 PDK4 PDLIM1 PDLIM3 PDLIM7 PDP1 PDPK1 PDRG1 PDS5A PDS5B PDSS2 PDXDC1 PDXK PDZD11 PDZD2 PDZD7 PDZD8 PDZD9 PEA15 PEAK1
PEAK3 PEAR1 PECAM1 PECR PEDS1 PEDS1-UBE2V1 PEG10 PEG3 PELO PELP1 PEMT PEPD PER1 PER2 PER3 PERM1 PERP PET100 PEX11G PEX12 PEX14 PEX16 PEX2 PEX26 PEX3
PEX5 PEX6 PFDN4 PFDN6 PFKFB2 PFKFB4 PFKL PFKM PFN1 PFN4 PGAM5 PGAP1 PGAP3 PGAP4 PGAP6 PGBD1 PGBD2 PGBD3 PGBD4 PGC PGCKA1 PGD PGF PGGHG PGK1
PGM2 PGM2L1 PGM3 PGP PGRMC2 PHACTR2 PHACTR4 PHAF1 PHAX PHB1 PHC2 PHF1 PHF10 PHF11 PHF12 PHF13 PHF14 PHF19 PHF20L1 PHF21A PHF23 PHF8 PHIP PHKA1 PHKA2
PHKB PHKG2 PHLDA2 PHLDB1 PHLDB3 PHLPP1 PHOSPHO1 PHOSPHO2 PHOX2B PHPT1 PHTF1 PHTF2 PHYH PHYHD1 PHYHIPL PHYKPL PI4KA PI4KB PIANP PIAS1 PIAS2 PIAS3 PIAS4 PIBF1 PIDD1
PIERCE1 PIERCE2 PIEZO1 PIF1 PIGB PIGBOS1 PIGC PIGG PIGH PIGL PIGO PIGP PIGQ PIGS PIGU PIGV PIGW PIGX PIGZ PIH1D1 PIH1D2 PIK3AP1 PIK3C2A PIK3C2B PIK3CA
PIK3IP1 PIK3R1 PIK3R2 PIK3R4 PIK3R5 PIKFYVE PILRA PIM1 PIM2 PIM3 PIMREG PIN4 PINK1 PINX1 PIP4K2B PIP4K2C PIP4P1 PIP4P2 PIP5K1B PIP5KL1 PIPOX PISD PITHD1 PITPNA PITPNB
PITPNC1 PITPNM1 PITPNM3 PITRM1 PITX1 PITX3 PJA2 PJVK PKD1 PKD1L2 PKD2 PKDCC PKIG PKLR PKM PKMYT1 PKN1 PKN2 PKNOX1 PKP4 PLA2G12A PLA2G4B PLA2G4C PLA2G4D PLA2G6
PLAA PLAG1 PLAT PLAU PLBD1 PLCB1 PLCB2 PLCB4 PLCD1 PLCD3 PLCG2 PLCH1 PLCH2 PLCXD1 PLD1 PLD3 PLD4 PLEC PLEKHA3 PLEKHA6 PLEKHA7 PLEKHA8 PLEKHB1 PLEKHB2 PLEKHF2
PLEKHG2 PLEKHG4 PLEKHG5 PLEKHG6 PLEKHM1 PLEKHM3 PLEKHN1 PLGRKT PLIN2 PLIN3 PLIN5 PLK1 PLK3 PLK4 PLOD3 PLPP3 PLPPR2 PLRG1 PLS1 PLSCR1 PLSCR3 PLTP PLXNC1 PMAIP1 PMEL
PMF1 PML PMM2 PMP22 PMPCA PMPCB PMS1 PMS2 PNCK PNKD PNKP PNLDC1 PNMA1 PNMT PNP PNPLA2 PNPLA3 PNPLA6 PNPLA7 PNPLA8 PNPO PNPT1 PNRC1 PNRC2 PODNL1
POFUT2 POFUT3 POFUT4 POGK POGLUT2 POGZ POLA1 POLA2 POLB POLD1 POLD2 POLD3 POLDIP3 POLE POLE2 POLE3 POLG2 POLH POLI POLK POLL POLM POLN POLR1B POLR1C
POLR1D POLR1E POLR1F POLR1G POLR2A POLR2B POLR2D POLR2E POLR2F POLR2H POLR2I POLR2J3 POLR2K POLR2L POLR2M POLR3C POLR3D POLR3E POLR3F POLR3GL POLR3H POLRMT POM121 POM121C POMK
POMP POMT1 POMT2 POMZP3 PON2 POP1 POP4 POP5 POR POT1 POU2AF1 POU2F1 POU2F2 POU2F3 POU6F1 POU6F2 PPA2 PPAN PPARA PPARD PPARG PPAT PPCDC PPCS PPEF1
PPFIA3 PPFIBP1 PPHLN1 PPIA PPIB PPIC PPIF PPIH PPIL2 PPIL4 PPIL6 PPL PPM1A PPM1D PPM1E PPM1F PPM1G PPM1H PPM1K PPM1L PPM1N PPME1 PPOX PPP1CA PPP1CC
PPP1R10 PPP1R11 PPP1R12A PPP1R13B PPP1R13L PPP1R14B PPP1R15B PPP1R18 PPP1R2 PPP1R21 PPP1R26 PPP1R35 PPP1R36 PPP1R37 PPP1R3B PPP1R3C PPP1R3E PPP1R7 PPP1R8 PPP2CB PPP2R1B PPP2R2A PPP2R2D PPP2R3B PPP2R5B
PPP2R5C PPP3CA PPP3CC PPP4C PPP4R1 PPP4R3A PPP4R3B PPP4R4 PPP5C PPP5D1P PPP6C PPP6R1 PPP6R3 PPT1 PPT2 PPWD1 PRAME PRAP1 PRC1 PRCC PRCD PRCP PRDM10 PRDM11 PRDM13
PRDM15 PRDM4 PRDX1 PRDX5 PREB PRELID1 PRELID3A PRELID3B PREP PRH1 PRICKLE1 PRICKLE3 PRICKLE4 PRIM1 PRKAA1 PRKAA2 PRKAB1 PRKAB2 PRKACB PRKAG1 PRKAG2 PRKAR1A PRKAR1B PRKAR2A PRKAR2B
PRKCD PRKCE PRKCG PRKCH PRKCSH PRKCZ PRKD1 PRKD2 PRKDC PRKN PRKRA PRKRIP1 PRLR PRMT1 PRMT2 PRMT2IP PRMT3 PRMT7 PRMT9 PROC PRODH2 PROKR1 PROSER1 PROSER2 PROSER3
PROX1 PROX2 PROZ PRP4K PRPF18 PRPF19 PRPF3 PRPF31 PRPF39 PRPF40B PRPF8 PRPS1 PRPS2 PRPSAP1 PRR11 PRR14 PRR14L PRR15 PRR29 PRR3 PRR4 PRR7 PRRC2A PRRC2B PRRC2C
PRRT1 PRRT1B PRRT2 PRRT3 PRSS12 PRSS21 PRSS23 PRSS27 PRSS41 PRSS53 PRSS8 PRTG PRUNE1 PRXL2A PSAP PSAPL1 PSCA PSD PSD4 PSEN1 PSENEN PSIP1 PSMA1 PSMA2 PSMA3
PSMA4 PSMA5 PSMA6 PSMA7 PSMB3 PSMB4 PSMB5 PSMB6 PSMB9 PSMC1 PSMC2 PSMC3 PSMC3IP PSMC4 PSMD11 PSMD12 PSMD14 PSMD2 PSMD3 PSMD4 PSMD5 PSMD6 PSMD7 PSMD9 PSME1
PSME3 PSME3IP1 PSMF1 PSMG2 PSMG3 PSMG4 PSORS1C1 PSPC1 PSPH PSRC1 PSTK PSTPIP2 PTBP1 PTBP3 PTCD1 PTCH1 PTDSS1 PTDSS2 PTEN PTGDS PTGER1 PTGER4 PTGES2 PTGES3 PTGES3L
PTGFRN PTGR1 PTH2 PTK6 PTK7 PTMA PTN PTOV1 PTP4A2 PTP4A3 PTPA PTPMT1 PTPN1 PTPN11 PTPN12 PTPN13 PTPN18 PTPN2 PTPN21 PTPN23 PTPN4 PTPN6 PTPN9 PTPRB PTPRCAP
PTPRD PTPRK PTPRN PTPRS PTPRU PTRHD1 PTS PTTG1 PTTG1IP PUF60 PUM1 PUM2 PUM3 PURA PURG PUS1 PUS3 PUSL1 PVR PWP1 PWWP2B PWWP3A PXK PXMP2 PXT1
PYCR2 PYCR3 PYGL PYGM PYM1 PYROXD1 PYY QARS1 QKI QPCTL QRICH1 QRSL1 QSER1 QTGAL QTMAN QTRT1 R3HCC1 R3HCC1L R3HDM2 RAB10 RAB11A RAB11B RAB11FIP1 RAB11FIP3 RAB14
RAB15 RAB17 RAB18 RAB1A RAB1B RAB21 RAB23 RAB24 RAB26 RAB27A RAB31 RAB34 RAB35 RAB36 RAB37 RAB3IL1 RAB3IP RAB40C RAB43 RAB44 RAB4A RAB4B RAB5A RAB5C RAB5IF
RAB6A RAB8A RAB8B RAB9A RABEP1 RABEP2 RABEPK RABGAP1 RABGAP1L RABGEF1 RABGGTA RABL2A RABL2B RABL6 RAC1 RAC3 RACGAP1 RACK1 RAD1 RAD17 RAD18 RAD21 RAD23A RAD23B RAD50
RAD51B RAD51C RAD52 RAD54B RAD9A RAD9B RAE1 RAG1 RAI1 RAI14 RALA RALGAPA1 RALGAPA2 RALGAPB RALGDS RALY RAMP1 RAN RANBP1 RANBP10 RANBP2 RANBP3 RANBP6 RANBP9 RAP1A
RAP1B RAP2A RAPGEF1 RAPGEF2 RAPGEF3 RAPGEFL1 RARA RARG RARS1 RARS2 RASA1 RASA2 RASAL2 RASAL3 RASD1 RASL11A RASL12 RASSF4 RASSF5 RASSF6 RASSF7 RB1 RBAK RBAK-RBAKDN RBBP7
RBBP8 RBBP9 RBCK1 RBFA RBIS RBKS RBL1 RBL2 RBM10 RBM12 RBM15 RBM15B RBM17 RBM18 RBM19 RBM22 RBM25 RBM27 RBM28 RBM3 RBM33 RBM34 RBM38 RBM39 RBM4
RBM45 RBM4B RBM7 RBMS1 RBMX RBMXL1 RBP5 RBPJ RBPJL RBPMS RBSN RBX1 RCBTB1 RCC1 RCC2 RCCD1 RCE1 RCHY1 RCN1 RCN2 RCN3 RCOR1 RCOR3 RCSD1 RDH10
RDH13 RDM1 RDX REC8 RECQL RECQL4 RECQL5 REDIC1 REL RELA RELL1 RELN REN REPIN1 REPS1 RER1 RERE RERG RESF1 RESP18 REST RETREG2 RETREG3 RETSAT REV1
REV3L REX1BD REXO1 REXO2 REXO4 REXO5 RFC1 RFC2 RFC5 RFESD RFFL RFK RFT1 RFWD3 RFX1 RFX2 RFX5 RFXANK RFXAP RGL1 RGL2 RGL3 RGMB RGN RGP1
RGS12 RGS14 RGS16 RGS19 RGS2 RGS20 RGS22 RGS3 RGS5 RGS9 RHBDD1 RHBDD2 RHBDD3 RHBDF1 RHBDF2 RHBDL1 RHBG RHCE RHEB RHOA RHOB RHOBTB2 RHOBTB3 RHOC RHOF
RHOG RHOJ RHOT1 RHOT2 RIBC1 RIC1 RIC8A RIC8B RICTOR RIDA RIF1 RIGI RILP RILPL1 RIMKLB RIMOC1 RIN1 RINT1 RIOK1 RIOK3 RIOX1 RIOX2 RIPK1 RIPK2 RIPK4
RIPOR1 RIT1 RITA1 RLF RLIG1 RLIM RMC1 RMDN1 RMDN2 RMDN3 RMI1 RMND1 RMND5A RMND5B RMP64 RNASEH1 RNASEH2B RNASEH2C RNASEK RNASEK-C17orf49 RND2 RNF11 RNF111 RNF113A RNF115
RNF122 RNF123 RNF126 RNF138 RNF139 RNF14 RNF141 RNF144B RNF146 RNF149 RNF157 RNF166 RNF167 RNF168 RNF170 RNF181 RNF183 RNF187 RNF19A RNF19B RNF2 RNF20 RNF207 RNF208 RNF213
RNF214 RNF216 RNF220 RNF225 RNF227 RNF25 RNF26 RNF31 RNF32 RNF38 RNF39 RNF44 RNF6 RNF7 RNF8 RNFT1 RNFT2 RNGTT RNH1 RNMT RNPEPL1 RNPS1 RO60 ROBO3 ROCK1
ROCK2 ROMO1 ROPN1L ROR1 RP2 RPA1 RPA2 RPA3 RPAIN RPAP1 RPF2 RPGR RPGRIP1 RPGRIP1L RPH3AL RPL10 RPL10A RPL11 RPL12 RPL13 RPL13A RPL14 RPL15 RPL17 RPL17-C18orf32
RPL18 RPL18A RPL19 RPL21 RPL22 RPL23 RPL23A RPL24 RPL26 RPL26L1 RPL27 RPL27A RPL28 RPL29 RPL3 RPL31 RPL32 RPL35A RPL36 RPL36A RPL36A-HNRNPH2 RPL37 RPL37A RPL38 RPL39L
RPL3L RPL5 RPL6 RPL7 RPL7A RPL8 RPLP0 RPLP1 RPLP2 RPN1 RPN2 RPP14 RPP25L RPP38 RPP40 RPRD1B RPRD2 RPRM RPS10 RPS10-NUDT3 RPS12 RPS13 RPS14 RPS15 RPS15A
RPS16 RPS17 RPS18 RPS19 RPS19BP1 RPS2 RPS20 RPS21 RPS23 RPS24 RPS26 RPS27 RPS27L RPS29 RPS3 RPS3A RPS4X RPS5 RPS6 RPS6KA1 RPS6KA2 RPS6KA3 RPS6KA5 RPS6KB1 RPS6KB2
RPS6KC1 RPS7 RPS8 RPS9 RPSA RPUSD1 RPUSD2 RPUSD3 RRAD RRAGA RRAGB RRAGC RRAS RRAS2 RRBP1 RREB1 RRM2 RRM2B RRN3 RRP1 RRP36 RRP8 RRP9 RRS1 RSAD1
RSBN1 RSBN1L RSF1 RSL1D1 RSL24D1 RSPH14 RSPH3 RSPRY1 RSRC1 RSRC2 RSRP1 RSU1 RTBDN RTCA RTCB RTEL1 RTEL1-TNFRSF6B RTF1 RTF2 RTKN RTKN2 RTL10 RTL8A RTN2 RTN3
RTN4 RTN4IP1 RTN4R RTRAF RTTN RUBCN RUFY1 RUFY2 RUFY4 RUNDC3B RUNX1 RUSC1 RUSC2 RUSF1 RUVBL1 RUVBL2 RWDD1 RWDD2A RWDD2B RWDD3 RWDD4 RXRA RXRB RYBP RYK
S100A16 S100A9 S100PBP S1PR2 S1PR4 SAAL1 SACK1D SACK1G SACK1H SACM1L SAE1 SAFB SAFB2 SAG SALL1 SALL2 SAMD11 SAMD12 SAMD13 SAMD15 SAMD3 SAMD4A SAMD4B SAMHD1 SAMM50
SAP130 SAP18 SAP30 SAP30BP SAP30L SAPCD2 SAR1A SAR1B SARDH SARS2 SART1 SART3 SASH1 SAT1 SATB2 SAV1 SAXO1 SAXO2 SAYSD1 SBDS SBF1 SBNO1 SC5D SCAF1 SCAF11
SCAF4 SCAF8 SCAI SCAMP1 SCAMP3 SCAMP4 SCAMP5 SCAND1 SCAND3 SCAP SCAPER SCARB2 SCARF2 SCCPDH SCD SCG5 SCLT1 SCMH1 SCML1 SCN1B SCN4B SCN8A SCNM1 SCNN1B SCNN1G
SCO1 SCO2 SCOC SCRIB SCRN2 SCYL1 SCYL2 SDC1 SDC2 SDC3 SDCBP SDCBP2 SDCCAG8 SDF4 SDHA SDHAF1 SDHAF2 SDHAF3 SDHAF4 SDHB SDK2 SDR39U1 SEC11A SEC13 SEC14L1
SEC16A SEC22A SEC22B SEC22C SEC23A SEC23B SEC23IP SEC24A SEC24C SEC31A SEC61A2 SEC63 SECISBP2 SECISBP2L SECTM1 SEH1L SEL1L3 SELENOH SELENOI SELENOM SELENOO SELENOT SELENOV SELENOW SEMA3B
SEMA3D SEMA3G SEMA4A SEMA4B SEMA4C SEMA4G SEMA7A SENP1 SENP2 SENP3 SENP6 SENP7 SENP8 SEPSECS SEPTIN1 SEPTIN10 SEPTIN11 SEPTIN2 SEPTIN5 SEPTIN7 SEPTIN8 SEPTIN9 SERAC1 SERBP1 SERF2
SERGEF SERINC4 SERINC5 SERP1 SERPINA4 SERPINA5 SERPINB1 SERPINB6 SERPINB8 SERPINB9 SERPIND1 SERPINE2 SERPINF1 SERPINI1 SERTAD2 SERTAD3 SESN1 SET SETBP1 SETD2 SETD3 SETD4 SETD5 SETD6 SETDB2
SETMAR SETX SEZ6 SEZ6L2 SF1 SF3A1 SF3A3 SF3B2 SF3B3 SF3B6 SFI1 SFMBT2 SFR1 SFSWAP SFT2D1 SFT2D2 SFT2D3 SFTA2 SFXN3 SFXN4 SFXN5 SGCE SGF29 SGK1 SGK3
SGMS1 SGO2 SGPL1 SGPP1 SGSM2 SGSM3 SGTA SH2B1 SH2B2 SH2B3 SH2D2A SH2D3C SH2D6 SH3BGR SH3BGRL2 SH3BGRL3 SH3BP1 SH3BP2 SH3BP5 SH3BP5L SH3D19 SH3GL1 SH3GLB2 SH3RF1 SH3RF2
SH3TC1 SH3YL1 SHANK1 SHANK2 SHARPIN SHB SHC1 SHC3 SHF SHH SHISA5 SHISA8 SHKBP1 SHLD1 SHLD2 SHLD3 SHMT1 SHMT2 SHOC2 SHOX2 SHPK SHPRH SHQ1 SHROOM1 SHTN1
SIAH1 SIAH2 SIDT2 SIGIRR SIGMAR1 SIK2 SIKE1 SIL1 SIN3A SINHCAF SIPA1 SIPA1L1 SIPA1L3 SIRT5 SIRT6 SIRT7 SIVA1 SIX4 SIX5 SKAP2 SKIC2 SKIC8 SKIDA1 SKIL SKP1
SLAIN2 SLBP SLC10A7 SLC11A1 SLC12A2 SLC12A4 SLC12A5 SLC12A9 SLC13A3 SLC13A5 SLC16A10 SLC16A3 SLC16A4 SLC16A6 SLC17A5 SLC17A7 SLC18B1 SLC19A1 SLC1A5 SLC20A2 SLC22A11 SLC22A2 SLC22A23 SLC22A31 SLC22A4
SLC22A5 SLC24A1 SLC25A1 SLC25A10 SLC25A11 SLC25A12 SLC25A14 SLC25A15 SLC25A20 SLC25A21 SLC25A23 SLC25A24 SLC25A25 SLC25A32 SLC25A33 SLC25A35 SLC25A36 SLC25A37 SLC25A39 SLC25A4 SLC25A40 SLC25A43 SLC25A45 SLC25A5 SLC25A51
SLC25A6 SLC26A10P SLC26A2 SLC27A1 SLC27A5 SLC29A1 SLC29A2 SLC2A1 SLC2A11 SLC2A4 SLC2A4RG SLC2A8 SLC2A9 SLC30A10 SLC30A5 SLC30A6 SLC31A1 SLC31A2 SLC33A1 SLC33A2 SLC35A2 SLC35A3 SLC35B1 SLC35B2 SLC35B3
SLC35B4 SLC35D1 SLC35D2 SLC35E1 SLC35E2A SLC35E2B SLC35F1 SLC35F2 SLC35F5 SLC35G1 SLC35H1 SLC36A1 SLC36A4 SLC37A3 SLC38A1 SLC38A10 SLC38A12 SLC38A2 SLC38A6 SLC38A9 SLC39A1 SLC39A10 SLC39A11 SLC39A13 SLC39A14
SLC39A3 SLC39A4 SLC39A6 SLC39A7 SLC39A8 SLC39A9 SLC3A2 SLC40A1 SLC41A1 SLC41A3 SLC43A1 SLC43A2 SLC44A1 SLC45A3 SLC45A4 SLC46A1 SLC46A3 SLC47A2 SLC49A4 SLC4A10 SLC4A11 SLC4A1AP SLC4A2 SLC4A3 SLC4A8
SLC51B SLC5A2 SLC5A3 SLC5A6 SLC60A1 SLC66A3 SLC67A1 SLC6A12 SLC6A14 SLC6A6 SLC6A8 SLC6A9 SLC75A1 SLC7A1 SLC7A5 SLC7A6 SLC7A6OS SLC7A7 SLC8A2 SLC8B1 SLC9A1 SLC9A2 SLC9A5 SLC9B1 SLC9B2
SLC9D1 SLCO2B1 SLCO3A1 SLCO4A1 SLCO4C1 SLCO5A1 SLF2 SLK SLTM SLU7 SLX9 SMAD1 SMAD2 SMAD3 SMAD4 SMAD5 SMAD7 SMARCA2 SMARCA4 SMARCAD1 SMARCB1 SMARCC2 SMARCD2 SMARCD3 SMARCE1
SMC1A SMC4 SMC6 SMCHD1 SMCO4 SMCR8 SMDT1 SMG5 SMG6 SMG7 SMG8 SMG9 SMIM10 SMIM10L1 SMIM12 SMIM13 SMIM15 SMIM19 SMIM29 SMIM8 SMOC1 SMOX SMPD1 SMPD2 SMPD3
SMPD4 SMS SMTN SMUG1 SMYD2 SMYD4 SMYD5 SNAI1 SNAI3 SNAP23 SNAP29 SNAP47 SNAPC2 SNAPC4 SNAPC5 SNAPIN SNED1 SNF8 SNN SNORC SNRK SNRNP200 SNRNP25 SNRNP27 SNRNP48
SNRNP70 SNRPA SNRPA1 SNRPB2 SNRPC SNRPD1 SNRPD2 SNRPD3 SNRPE SNRPG SNRPN SNTA1 SNTB1 SNTB2 SNTG1 SNU13 SNUPN SNURF SNX1 SNX12 SNX14 SNX15 SNX16 SNX18 SNX19
SNX24 SNX25 SNX27 SNX29 SNX3 SNX30 SNX32 SNX33 SNX4 SNX5 SNX6 SNX8 SNX9 SOAT1 SOAT2 SOCS1 SOCS2 SOCS3 SOCS4 SOCS5 SOCS7 SOD2 SON SORBS3 SORCS2
SORD SORT1 SOS1 SOS2 SOWAHC SOX12 SOX13 SOX7 SP1 SP2 SP3 SP4 SPACA5 SPACA6 SPAG1 SPAG16 SPAG4 SPAG5 SPAG6 SPAG8 SPART SPAST SPATA2 SPATA20 SPATA21
SPATA2L SPATA6L SPATA7 SPATS2 SPATS2L SPC24 SPCS1 SPCS2 SPCS3 SPDL1 SPDYC SPECC1 SPECC1L SPEF1 SPEG SPEN SPESP1 SPG11 SPG7 SPHK1 SPHK2 SPICE1 SPIDR SPIN1 SPIN2B
SPIN3 SPIN4 SPINT1 SPIRE1 SPIRE2 SPMAP1 SPMIP8 SPNS1 SPOCD1 SPON2 SPOP SPOPL SPOUT1 SPP1 SPPL2A SPPL2B SPPL3 SPRED1 SPRED2 SPRED3 SPRING SPRTN SPRY1 SPRY2 SPRYD3
SPRYD4 SPRYD7 SPSB1 SPSB2 SPTAN1 SPTB SPTBN1 SPTBN5 SPTLC1 SPTY2D1 SPX SRA1 SRARP SRBD1 SRC SRCAP SRCIN1 SRD5A1 SRD5A3 SREBF1 SREBF2 SRGAP1 SRGAP3 SRI SRM
SRP14 SRP19 SRP54 SRP68 SRP72 SRPK2 SRPRA SRPRB SRR SRRD SRRM1 SRRM2 SRRM3 SRRM5 SRRT SRSF1 SRSF10 SRSF11 SRSF2 SRSF3 SRSF4 SRSF5 SRSF6 SRSF7 SRSF8
SRSF9 SRXN1 SS18 SS18L1 SS18L2 SSB SSBP1 SSBP2 SSBP4 SSC4D SSH1 SSNA1 SSR1 SSR3 SSR4 SSRP1 SSU72 SSUH2 SSX2IP ST20 ST3GAL1 ST3GAL2 ST3GAL3 ST3GAL5 ST6GAL2
ST6GALNAC1 ST6GALNAC2 ST6GALNAC6 ST7 ST7L ST8SIA6 STAC2 STAG1 STAG2 STAG3 STAM STAM2 STAMBP STAP2 STAR STARD10 STARD3 STARD3NL STARD5 STARD6 STARD7 STARD8 STARD9 STAT1 STAT5A
STC2 STEAP1 STEAP1B STIM1 STIM2 STIP1 STK10 STK11 STK11IP STK16 STK24 STK25 STK26 STK32A STK32C STK33 STK35 STK36 STK38L STK4 STMN3 STMP1 STOML1 STOML2 STON2
STOX1 STPG1 STPG2 STRADA STRADB STRIP1 STRN3 STT3A STT3B STUB1 STUM STX11 STX12 STX16 STX16-NPEPL1 STX18 STX1A STX2 STX3 STX4 STX6 STX8 STXBP1 STXBP2 STXBP3
STXBP4 SUB1 SUCLA2 SUCLG2 SUDS3 SUGCT SUGP1 SULT1A2 SULT6B1 SUMF1 SUMF2 SUMO1 SUMO2 SUN1 SUN2 SUPT3H SUPT4H1 SUPT5H SUPV3L1 SUV39H2 SUZ12 SVBP SVIL SVIP SVOP
SVOPL SWI5 SWSAP1 SWT1 SYAP1 SYCE1 SYCE2 SYCE3 SYCP2 SYCP2L SYCP3 SYDE2 SYMPK SYN1 SYN2 SYNC SYNCRIP SYNE1 SYNE4 SYNGAP1 SYNGR3 SYNGR4 SYNJ1 SYNJ2 SYNJ2BP
SYNJ2BP-COX16 SYNM SYNPO SYNRG SYP SYPL1 SYS1 SYS1-DBNDD2 SYT10 SYT17 SYT3 SYT5 SYT6 SYT7 SYT8 SYTL1 SZRD1 SZT2 TAB1 TAB2 TACC1 TACC2 TACC3 TACO1 TADA2B
TADA3 TAF10 TAF11 TAF12 TAF13 TAF15 TAF1B TAF1C TAF1D TAF2 TAF3 TAF4 TAF4B TAF5L TAF6L TAF7 TAF8 TAF9 TAF9B TAFA2 TAFAZZIN TAL1 TAMALIN TAMM41 TANGO2
TANGO6 TAOK1 TAOK2 TAOK3 TAP1 TAPBP TAPT1 TARBP1 TARBP2 TARDBP TARS2 TAS1R1 TAS2R14 TASOR TASOR2 TASP1 TATDN1 TATDN2 TATDN3 TAX1BP3 TBC1D1 TBC1D10B TBC1D12 TBC1D13 TBC1D14
TBC1D15 TBC1D17 TBC1D19 TBC1D2 TBC1D22A TBC1D22B TBC1D25 TBC1D29P TBC1D30 TBC1D31 TBC1D4 TBC1D5 TBC1D7 TBC1D8 TBC1D9B TBCB TBCD TBCEL TBCK TBK1 TBKBP1 TBL1X TBL1XR1 TBL2 TBL3
TBPL1 TBR1 TBX1 TBX18 TBX2 TBX6 TBXA2R TBXAS1 TC2N TCAF1 TCAIM TCAP TCEA1 TCEA2 TCEANC TCEANC2 TCF12 TCF19 TCF25 TCF3 TCF4 TCF7 TCF7L1 TCFL5 TCHP
TCP11L1 TDP1 TDP2 TDRD10 TDRD3 TDRD5 TDRD7 TDRKH TEAD1 TEAD2 TEAD3 TEAD4 TEC TECPR2 TECR TEDC1 TEF TEFM TELO2 TENT2 TENT4A TENT4B TENT5A TENT5C TEP1
TEPSIN TERB1 TERF2 TES TESMIN TET1 TET2 TET3 TEX10 TEX14 TEX19 TEX2 TEX22 TEX261 TEX264 TEX38 TF TFAM TFAP2A TFAP4 TFB2M TFCP2 TFDP1 TFDP2 TFEB
TFPT TGDS TGFB1 TGFBI TGFBR1 TGFBR3 TGFBR3L TGFBRAP1 TGIF1 TGIF2 TGIF2-RAB5IF TGM2 TGOLN2 TGS1 THAP1 THAP10 THAP11 THAP12 THAP2 THAP6 THAP7 THAP8 THAP9 THBS3 THBS4
THEM4 THEM6 THNSL1 THOC1 THOC2 THOC5 THOP1 THRAP3 THRB THSD4 THTPA THUMPD1 THUMPD2 THUMPD3 THYN1 TIAL1 TICAM2 TIGD1 TIGD2 TIGD3 TIGD4 TIGD5 TIGD6 TIMELESS TIMM10B
TIMM21 TIMM22 TIMM44 TIMM50 TIMM8A TIMM9 TIMMDC1 TIMP2 TIPARP TIPRL TJAP1 TJP1 TJP2 TJP3 TK2 TKT TLCD1 TLCD3A TLCD3B TLDC2 TLE1 TLE2 TLE3 TLE5 TLE6
TLK1 TLK2 TLL2 TLN2 TLR5 TM2D1 TM2D2 TM2D3 TM4SF1 TM6SF2 TM7SF2 TM7SF3 TM9SF1 TM9SF2 TMA16 TMA7 TMBIM1 TMBIM4 TMBIM6 TMC4 TMC6 TMC7 TMC8 TMCC1 TMCC2
TMCO1 TMED1 TMED2 TMED3 TMED4 TMED5 TMED7 TMED8 TMED9 TMEM105 TMEM106A TMEM106B TMEM106C TMEM107 TMEM116 TMEM117 TMEM121 TMEM126A TMEM127 TMEM129 TMEM131 TMEM132B TMEM134 TMEM135 TMEM138
TMEM141 TMEM143 TMEM144 TMEM145 TMEM14A TMEM14B TMEM14C TMEM150A TMEM150B TMEM161A TMEM161B TMEM167B TMEM168 TMEM17 TMEM170A TMEM170B TMEM177 TMEM179 TMEM179B TMEM18 TMEM181 TMEM183A TMEM184C TMEM185B TMEM187
TMEM198 TMEM200A TMEM200B TMEM208 TMEM209 TMEM210 TMEM216 TMEM217 TMEM219 TMEM221 TMEM222 TMEM223 TMEM230 TMEM231 TMEM232 TMEM240 TMEM242 TMEM247 TMEM248 TMEM250 TMEM256 TMEM256-PLSCR3 TMEM258 TMEM259 TMEM260
TMEM263 TMEM267 TMEM268 TMEM272 TMEM35B TMEM37 TMEM39A TMEM39B TMEM41A TMEM41B TMEM44 TMEM50A TMEM50B TMEM51 TMEM53 TMEM59 TMEM59L TMEM60 TMEM62 TMEM63A TMEM64 TMEM68 TMEM69 TMEM70 TMEM74B
TMEM79 TMEM80 TMEM86A TMEM86B TMEM87B TMEM91 TMEM94 TMF1 TMIGD3 TMPO TMPRSS9 TMSB4X TMT1B TMTC1 TMTC3 TMUB1 TMX1 TMX3 TNFAIP1 TNFAIP2 TNFAIP3 TNFAIP8 TNFRSF10A TNFRSF10B TNFRSF10C
TNFRSF14 TNFRSF19 TNFRSF1A TNFRSF6B TNFSF13B TNFSF14 TNIP1 TNIP2 TNK1 TNK2 TNKS2 TNNI3K TNNT3 TNPO1 TNRC18 TNRC6A TNRC6B TNRC6C TNS1 TNS2 TNS3 TNXB TOB1 TOB2 TOE1
TOLLIP TOM1 TOM1L2 TOMM20 TOMM20L TOMM22 TOMM40 TOMM6 TOP1 TOP2A TOP2B TOP3A TOP3B TOP6BL TOPBP1 TOR1A TOR1AIP1 TOR1AIP2 TOR1B TOR2A TOR3A TOR4A TP53 TP53BP2 TP53I13
TP53I3 TP53INP1 TP53RK TP73 TPCN1 TPD52 TPD52L1 TPGS1 TPI1 TPK1 TPM1 TPM3 TPM4 TPMT TPO TPR TPRA1 TPRG1L TPRN TPSG1 TPST1 TPST2 TPT1 TPX2 TRA2A
TRA2B TRABD2B TRADD TRAF2 TRAF3 TRAF3IP2 TRAF6 TRAF7 TRAFD1 TRAIP TRAK1 TRAK2 TRAM1 TRAM1L1 TRAM2 TRANK1 TRAP1 TRAPPC11 TRAPPC12 TRAPPC13 TRAPPC14 TRAPPC2 TRAPPC2B TRAPPC3 TRAPPC5
TRAPPC6A TRAPPC6B TRAPPC9 TRBJ2-3 TRBJ2-4 TRBJ2-5 TRBJ2-6 TRBJ2-7 TRDMT1 TREML2 TRIAP1 TRIB1 TRIB2 TRIB3 TRIM11 TRIM14 TRIM17 TRIM2 TRIM23 TRIM24 TRIM26 TRIM28 TRIM3 TRIM32 TRIM37
TRIM39 TRIM4 TRIM41 TRIM44 TRIM45 TRIM47 TRIM52 TRIM54 TRIM56 TRIM62 TRIM65 TRIM67 TRIM69 TRIM8 TRIO TRIP10 TRIP11 TRIP4 TRIP6 TRIR TRIT1 TRMT1 TRMT11 TRMT112 TRMT1L
TRMT2A TRMT44 TRMT5 TRMT6 TRMT61A TRMT61B TRMU TRNAU1AP TRNP1 TROAP TRPC3 TRPC4AP TRPM4 TRPM7 TRPM8 TRPT1 TRPV2 TRUB1 TRUB2 TSACC TSC1 TSC22D2 TSC22D4 TSEN15 TSEN34
TSEN54 TSFM TSG101 TSHR TSKU TSLIG3A TSLIG3B TSLIG3C TSN TSNAX TSNAX-DISC1 TSNAXIP1 TSPAN10 TSPAN12 TSPAN13 TSPAN14 TSPAN19 TSPAN3 TSPAN32 TSPAN4 TSPOAP1 TSPYL1 TSR1 TSSC4 TSSK3
TSTD1 TSTD2 TTBK2 TTC13 TTC16 TTC17 TTC19 TTC21A TTC21B TTC23 TTC23L TTC28 TTC29 TTC3 TTC31 TTC33 TTC38 TTC39B TTC39C TTC4 TTC7A TTC8 TTC9B TTC9C TTF1
TTF2 TTI1 TTI2 TTLL1 TTLL11 TTLL12 TTLL4 TTLL5 TTLL6 TTLL7 TTLL9 TTPAL TTYH1 TTYH2 TTYH3 TUBA1B TUBB TUBB1 TUBB2A TUBB2B TUBB4A TUBB4B TUBB8 TUBD1 TUBG2
TUBGCP3 TUBGCP5 TUBGCP6 TUFM TUSC2 TUT4 TUT7 TVP23B TWF2 TWIST1 TWNK TXLNA TXN2 TXNDC11 TXNDC12 TXNDC15 TXNDC17 TXNDC5 TXNDC9 TXNL1 TXNL4A TXNRD1 TXNRD2 TYK2 TYMS
TYW1 TYW3 TYW5 TZMP1 U2AF1L4 U2AF2 U2SURP UAP1 UBA1 UBA2 UBA5 UBA52 UBA7 UBAP1 UBAP1L UBAP2 UBAP2L UBASH3B UBB UBC UBE2A UBE2B UBE2D2 UBE2D3 UBE2D4
UBE2E1 UBE2E3 UBE2F UBE2F-SCLY UBE2G1 UBE2G2 UBE2H UBE2I UBE2J1 UBE2J2 UBE2K UBE2L3 UBE2M UBE2N UBE2Q1 UBE2Q2 UBE2R2 UBE2S UBE2V1 UBE2V2 UBE2Z UBE3A UBE3B UBE3D UBE4A
UBE4B UBFD1 UBIAD1 UBL4A UBL7 UBN1 UBN2 UBOX5 UBQLN1 UBQLN2 UBQLN4 UBR1 UBR4 UBR5 UBTF UBXN1 UBXN10 UBXN11 UBXN2A UBXN2B UBXN4 UBXN6 UCHL5 UCKL1 UEVLD
UFD1 UFL1 UFSP1 UGCG UGGT1 UGT2B4 UHMK1 UHRF2 UIMC1 ULK1 ULK4 UMAD1 UMOD UMPS UNC119 UNC119B UNC13A UNC13D UNC45A UNC50 UNC93B1 UNG UNK UNKL UPF1
UPF3A UPF3B UPK3BL1 UPP1 UPP2 UQCC2 UQCC3 UQCC5 UQCC6 UQCR10 UQCR11 UQCRB UQCRC2 UQCRH UQCRQ URB1 URB2 URGCP UROD USB1 USE1 USF1 USF2 USHBP1 USP13
USP15 USP18 USP19 USP2 USP20 USP21 USP22 USP25 USP27X USP3 USP30 USP31 USP32 USP33 USP34 USP36 USP37 USP38 USP39 USP4 USP40 USP42 USP46 USP47 USP48
USP49 USP53 USP6NL USP7 USP8 USPL1 UTP11 UTP18 UTP23 UTP25 UTP3 UTP4 UTS2B UVSSA UXS1 UXT VAC14 VAMP1 VAMP4 VAMP8 VANGL1 VANGL2 VAPA VAPB VARS1
VARS2 VASN VASP VAT1 VAV2 VAV3 VCF1 VCF2 VCP VCPKMT VDAC1 VDAC2 VDAC3 VEGFA VEGFB VEZF1 VGF VGLL4 VILL VIM VIPR1 VIRMA VKORC1 VKORC1L1 VLDLR
VMA12 VMAC VOPP1 VPS11 VPS13A VPS13B VPS13C VPS13D VPS16 VPS18 VPS28 VPS29 VPS33A VPS35 VPS35L VPS36 VPS37A VPS37C VPS37D VPS39 VPS45 VPS4A VPS50 VPS51 VPS52
VPS53 VPS54 VPS72 VPS8 VPS9D1 VRK2 VRK3 VRTN VSIG10 VSIG10L VSIR VSNL1 VSX1 VTA1 VTI1A VTI1B VWA1 VWA3B VWA7 VWA8 VWCE VWDE WARS1 WARS2 WAS
WASF1 WASF2 WASHC2C WASHC3 WASHC5 WASL WBP1 WBP11 WBP1L WBP2 WDCP WDFY1 WDFY3 WDHD1 WDR1 WDR11 WDR12 WDR13 WDR18 WDR24 WDR25 WDR27 WDR3 WDR31 WDR36
WDR37 WDR38 WDR4 WDR41 WDR43 WDR44 WDR45 WDR46 WDR47 WDR48 WDR5 WDR53 WDR54 WDR55 WDR59 WDR6 WDR62 WDR7 WDR70 WDR73 WDR74 WDR75 WDR81 WDR82 WDR83
WDR87 WDR90 WDSUB1 WDTC1 WEE1 WFDC3 WFIKKN1 WHR1 WHRN WIPF2 WIPI1 WIPI2 WIZ WNK2 WNK4 WNT2B WNT5B WNT9A WNT9B WRAP53 WRAP73 WRN WRNIP1 WSB1 WT1
WTAP WTIP WWOX WWP2 XAB2 XBP1 XKR9 XPA XPC XPNPEP1 XPNPEP3 XPO1 XPO5 XPO6 XPO7 XPOT XRCC2 XRCC5 XRCC6 XRN1 XRRA1 XTBD1 XXYLT1 XYLB YAE1
YAF2 YAP1 YARS1 YARS2 YBEY YBX1 YBX3 YEATS4 YES1 YIF1A YIF1B YIPF1 YIPF3 YIPF4 YIPF5 YIPF6 YIPF7 YJEFN3 YJU2B YKT6 YME1L1 YOD1 YPEL3 YPEL5 YRDC
YTHDF2 YTHDF3 YWHAB YWHAE YWHAG YWHAH YWHAQ YWHAZ YY1 YY1AP1 ZAR1L ZBED11 ZBED4 ZBED6 ZBED8 ZBED8L ZBTB1 ZBTB10 ZBTB11 ZBTB12 ZBTB14 ZBTB17 ZBTB18 ZBTB2 ZBTB20
ZBTB22 ZBTB25 ZBTB26 ZBTB33 ZBTB34 ZBTB35 ZBTB37 ZBTB38 ZBTB4 ZBTB40 ZBTB41 ZBTB45 ZBTB46 ZBTB48 ZBTB49 ZBTB6 ZBTB7A ZBTB7B ZBTB7C ZBTB9 ZC2HC1C ZC3H10 ZC3H11A ZC3H12A ZC3H13
ZC3H14 ZC3H15 ZC3H18 ZC3H4 ZC3H6 ZC3H7A ZC3H8 ZC3HAV1 ZC3HC1 ZCCHC2 ZCCHC24 ZCCHC3 ZCCHC4 ZCCHC7 ZCCHC8 ZCCHC9 ZCWPW1 ZCWPW2 ZDHHC11 ZDHHC14 ZDHHC18 ZDHHC2 ZDHHC20 ZDHHC3 ZDHHC4
ZDHHC5 ZDHHC6 ZDHHC8 ZDHHC9 ZEB1 ZEB2 ZER1 ZFAND1 ZFAND2A ZFAND2B ZFAND3 ZFAND4 ZFAND5 ZFAND6 ZFAT ZFC3H1 ZFHX2 ZFP1 ZFP14 ZFP2 ZFP30 ZFP36 ZFP36L1 ZFP36L2 ZFP37
ZFP41 ZFP64 ZFP69 ZFP91 ZFP91-CNTF ZFPL1 ZFPM1 ZFPM2 ZFR ZFTRAF1 ZFY ZFYVE19 ZFYVE26 ZFYVE27 ZGPAT ZGRF1 ZHX1 ZHX1-C8orf76 ZIM2 ZKSCAN1 ZKSCAN2 ZKSCAN5 ZKSCAN8 ZMAT3 ZMAT5
ZMIZ2 ZMPSTE24 ZMYM2 ZMYM3 ZMYM4 ZMYM5 ZMYM6 ZMYND11 ZMYND12 ZMYND19 ZMYND8 ZNF100 ZNF107 ZNF112 ZNF114 ZNF12 ZNF133 ZNF14 ZNF140 ZNF142 ZNF143 ZNF146 ZNF148 ZNF155 ZNF16
ZNF160 ZNF174 ZNF177 ZNF18 ZNF180 ZNF181 ZNF182 ZNF184 ZNF185 ZNF189 ZNF19 ZNF195 ZNF197 ZNF20 ZNF200 ZNF202 ZNF205 ZNF211 ZNF212 ZNF214 ZNF217 ZNF219 ZNF221 ZNF223 ZNF23
ZNF232 ZNF233 ZNF235 ZNF236 ZNF239 ZNF24 ZNF248 ZNF25 ZNF250 ZNF251 ZNF254 ZNF256 ZNF260 ZNF263 ZNF264 ZNF266 ZNF267 ZNF274 ZNF275 ZNF276 ZNF277 ZNF28 ZNF280B ZNF280C ZNF280D
ZNF281 ZNF282 ZNF286A ZNF292 ZNF3 ZNF30 ZNF300 ZNF317 ZNF319 ZNF320 ZNF322 ZNF324 ZNF324B ZNF326 ZNF329 ZNF331 ZNF333 ZNF335 ZNF337 ZNF33A ZNF33B ZNF34 ZNF343 ZNF354A ZNF354B
ZNF367 ZNF37A ZNF382 ZNF383 ZNF384 ZNF385A ZNF391 ZNF395 ZNF397 ZNF398 ZNF408 ZNF41 ZNF410 ZNF414 ZNF416 ZNF417 ZNF419 ZNF420 ZNF425 ZNF426 ZNF428 ZNF431 ZNF432 ZNF438 ZNF44
ZNF440 ZNF443 ZNF444 ZNF445 ZNF449 ZNF45 ZNF451 ZNF460 ZNF467 ZNF468 ZNF473 ZNF48 ZNF483 ZNF484 ZNF485 ZNF487 ZNF490 ZNF496 ZNF500 ZNF501 ZNF507 ZNF510 ZNF512 ZNF513 ZNF514
ZNF516 ZNF518A ZNF519 ZNF524 ZNF526 ZNF529 ZNF544 ZNF546 ZNF547 ZNF548 ZNF549 ZNF550 ZNF551 ZNF552 ZNF554 ZNF555 ZNF557 ZNF558 ZNF559 ZNF561 ZNF562 ZNF563 ZNF564 ZNF565 ZNF569
ZNF57 ZNF570 ZNF572 ZNF574 ZNF575 ZNF576 ZNF579 ZNF580 ZNF581 ZNF582 ZNF583 ZNF584 ZNF585B ZNF587B ZNF589 ZNF592 ZNF594 ZNF596 ZNF600 ZNF605 ZNF606 ZNF609 ZNF611 ZNF614 ZNF615
ZNF616 ZNF620 ZNF621 ZNF622 ZNF623 ZNF624 ZNF627 ZNF628 ZNF629 ZNF638 ZNF639 ZNF641 ZNF644 ZNF652 ZNF655 ZNF660 ZNF664 ZNF674 ZNF675 ZNF677 ZNF687 ZNF688 ZNF689 ZNF69 ZNF695
ZNF696 ZNF7 ZNF70 ZNF701 ZNF704 ZNF706 ZNF707 ZNF708 ZNF709 ZNF713 ZNF721 ZNF736 ZNF74 ZNF740 ZNF746 ZNF75D ZNF76 ZNF763 ZNF765 ZNF766 ZNF768 ZNF77 ZNF770 ZNF771 ZNF773
ZNF775 ZNF778 ZNF780B ZNF781 ZNF784 ZNF785 ZNF786 ZNF787 ZNF788P ZNF789 ZNF790 ZNF791 ZNF792 ZNF799 ZNF8 ZNF800 ZNF805 ZNF813 ZNF821 ZNF827 ZNF836 ZNF839 ZNF84 ZNF843 ZNF844
ZNF846 ZNF852 ZNF860 ZNF862 ZNF865 ZNF875 ZNF878 ZNF879 ZNF888 ZNF91 ZNF92 ZNFX1 ZNHIT1 ZNHIT2 ZNRD2 ZNRF1 ZNRF2 ZNRF3 ZPR1 ZRANB2 ZRANB3 ZSCAN12 ZSCAN16 ZSCAN20 ZSCAN22
ZSCAN26 ZSCAN30 ZSCAN31 ZSCAN32 ZSCAN5A ZSWIM4 ZSWIM7 ZSWIM8 ZSWIM9 ZYG11B ZYX ZZEF1 ZZZ3
